beta-N-acetylhexosaminidase complex
Mus musculus, Gene Ontology annotations

A protein complex which is capable of beta-N-acetylhexosaminidase activity.

Identifier: GO:1905379
Parent terms: is a catalytic complex
Aspect: cellular component
Evidence codes: IEA electronic annotation; ISO sequence orthology; ISS sequence or structural similarity

Genes annotated directly (2):
- Hexb (hexosaminidase B): part of, IEA; ISS; ISO
- Hexa (hexosaminidase A): part of, IEA; ISS; ISO
